Organism: Homo sapiens
Source: Enrichr library BioPlex 2017
Set type: proteins that physically interact with the named protein or belong to its complex
Resource: http://bioplex.hms.harvard.edu/

Genes (10):
PHKG2 PRKAB2 STIM2 WDR83 PRKAB1 DCLRE1C GEMIN2 PRKAA2 NEFH PRKAA1

Gene set: PRKAG2
